phosphatidylinositol-3,4,5-trisphosphate binding
Danio rerio, Gene Ontology annotations

Binding to phosphatidylinositol-3,4,5-trisphosphate, a derivative of phosphatidylinositol in which the inositol ring is phosphorylated at the 3', 4' and 5' positions.

Identifier: GO:0005547
Synonyms: PIP3 binding
Parent terms: is a anion binding; is a phosphatidylinositol phosphate binding
Aspect: molecular function
Evidence codes: IBA biological aspect of ancestor; IEA electronic annotation; ISS sequence or structural similarity

Genes annotated directly (7):
- arap1 (ArfGAP with RhoGAP domain, ankyrin repeat and PH domain 1): enables, IEA
- phlda3 (pleckstrin homology-like domain, family A, member 3): enables, ISS
- arap1a (ArfGAP with RhoGAP domain, ankyrin repeat and PH domain 1a): enables, IEA
- si:ch211-11n16.2 (si:ch211-11n16.2): enables, IBA
- arap3 (ArfGAP with RhoGAP domain, ankyrin repeat and PH domain 3): enables, IEA
- zfyve1 (zinc finger, FYVE domain containing 1): enables, IBA
- rag2 (recombination activating gene 2): enables, ISS
